abnormal arcus anterior morphology
Mus musculus (genes given as human orthologs), Harmonizome dataset MPO Gene-Phenotype Associations

any structural anomaly in the arch that connects the lateral masses of the atlas anteriorly and articulates with the anterior articular facet of the dens of the axis (Mammalian Phenotype Ontology, MP_0009879)

Link: http://www.informatics.jax.org/searches/Phat.cgi?id=MP:0009879
Set type: phenotype
Association: gene-phenotype associations from phenotyping studies of knockout mice
Measurement: association by various assays depending on phenotype

Genes (9):
CHRD, HOXB2, HOXD1, HOXD3, KMT2A, NKX3-2, TASP1, TBX1, TSHZ1
